# Endothelial cells, Retina

Organism: Mus musculus
Source: singleCellBase
Tissue: Retina

Markers, PMID 31843893 (1):
- Ntan1 (N-terminal Asn amidase)

Markers, PMID 30645148 (2):
- Icam2 (intercellular adhesion molecule 2)
- Kcnj8 (potassium inwardly-rectifying channel, subfamily J, member 8)

Markers, PMID 31170999 (2):
Cldn5, Tie1

Markers, PMID 31676603 (1):
Tie1

Markers, PMID 31775049 (2):
- Cspg4 (chondroitin sulfate proteoglycan 4)
- Pecam1 (platelet/endothelial cell adhesion molecule 1)

Markers, PMID 31843893 (8):
Cdh5, Cldn5, Erg, Flt1, Kdr, Pecam1, Tek, Vwf

Markers, PMID 32166783 (4):
- Cdh5 (cadherin 5)
- Col4a1 (collagen, type IV, alpha 1)
- Mgp (matrix Gla protein)
- Myl9 (myosin, light polypeptide 9, regulatory)

Markers, PMID 32650816 (2):
- Kcnj8 (potassium inwardly-rectifying channel, subfamily J, member 8)
- Pecam1 (platelet/endothelial cell adhesion molecule 1)

Markers, PMID 32734440 (16):
- Angpt2 (angiopoietin 2)
- Bmx (BMX non-receptor tyrosine kinase)
- Cdh5 (cadherin 5)
- Cldn5 (claudin 5)
- Ecscr (endothelial cell surface expressed chemotaxis and apoptosis regulator)
- Flt1 (FMS-like tyrosine kinase 1)
- Gja4 (gap junction protein, alpha 4)
- Kdr (kinase insert domain protein receptor)
- Mcam (melanoma cell adhesion molecule)
- Mmrn1 (multimerin 1)
- Nos3 (nitric oxide synthase 3, endothelial cell)
- Pecam1 (platelet/endothelial cell adhesion molecule 1)
- Robo4 (roundabout guidance receptor 4)
- Tek (TEK receptor tyrosine kinase)
- Tie1 (tyrosine kinase with immunoglobulin-like and EGF-like domains 1)
- Vwf (Von Willebrand factor)

Subtypes: High endothelial venules; Vascular endothelial cells
Papers: Comprehensive analysis of a Mouse model of spontaneous uveoretinitis using single-cell RNA sequencing | Conditional deletion of Des1 in the Mouse retina does not impair the visual cycle in cones | Reactive microglia and IL1beta/IL-1R1-signaling mediate neuroprotection in excitotoxin-damaged Mouse retina | Disrupted Blood-Retina Lysophosphatidylcholine Transport Impairs Photoreceptor Health But Not Visual Signal Transduction | Cell-Type-Specific Complement Expression in the Healthy and Diseased Retina
